Organism: Homo sapiens
Source: Enrichr library Rare Diseases AutoRIF Gene Lists
Set type: genes associated with a disease
Resource: https://amp.pharm.mssm.edu/geneshot/

Genes (105):
- ABO (ABO, alpha 1-3-N-acetylgalactosaminyltransferase and alpha 1-3-galactosyltransferase)
- ACD (ACD shelterin complex subunit and telomerase recruitment factor)
- ACE (angiotensin I converting enzyme)
- ADA (adenosine deaminase)
- AHR (aryl hydrocarbon receptor)
- ANG (angiogenin)
- ARMS2 (age-related maculopathy susceptibility 2)
- BAD (BCL2 associated agonist of cell death)
- BAP1 (BRCA1 associated deubiquitinase 1)
- BCR (BCR activator of RhoGEF and GTPase)
- BEST1 (bestrophin 1)
- BRAF (B-Raf proto-oncogene, serine/threonine kinase)
- BRCA1 (BRCA1 DNA repair associated)
- C2 (complement C2)
- C3 (complement C3)
- CAD (carbamoyl-phosphate synthetase 2, aspartate transcarbamylase, and dihydroorotase)
- CAPS (calcyphosine)
- CASP3 (caspase 3)
- CCL2 (C-C motif chemokine ligand 2)
- CCR2 (C-C motif chemokine receptor 2)
- CD14 (CD14 molecule)
- CD28 (CD28 molecule)
- CD34 (CD34 molecule)
- CD4 (CD4 molecule)
- CD40 (CD40 molecule)
- CD44 (CD44 molecule (IN blood group))
- CD68 (CD68 molecule)
- CD80 (CD80 molecule)
- CD86 (CD86 molecule)
- CFH (complement factor H)
- CHM (CHM Rab escort protein)
- CIC (capicua transcriptional repressor)
- COIL (coilin)
- CRP (C-reactive protein)
- CTLA4 (cytotoxic T-lymphocyte associated protein 4)
- CXCL10 (C-X-C motif chemokine ligand 10)
- CXCL12 (C-X-C motif chemokine ligand 12)
- CXCL8 (C-X-C motif chemokine ligand 8)
- ECD (ecdysoneless cell cycle regulator)
- EGFR (epidermal growth factor receptor)
- EIF1AX (eukaryotic translation initiation factor 1A X-linked)
- ERAP1 (endoplasmic reticulum aminopeptidase 1)
- ERG (ETS transcription factor ERG)
- FAS (Fas cell surface death receptor)
- FES (FES proto-oncogene, tyrosine kinase)
- FOXP3 (forkhead box P3)
- FUS (FUS DNA/RNA binding protein)
- GAN (gigaxonin)
- GNA11 (G protein subunit alpha 11)
- GNAQ (G protein subunit alpha q)
- HIF1A (hypoxia inducible factor 1 subunit alpha)
- HLA-A (major histocompatibility complex, class I, A)
- HLA-B (major histocompatibility complex, class I, B)
- HLA-DRB1 (major histocompatibility complex, class II, DR beta 1)
- HP (haptoglobin)
- HTRA1 (HtrA serine peptidase 1)
- ICAM1 (intercellular adhesion molecule 1)
- IL10 (interleukin 10)
- IL17A (interleukin 17A)
- IL17C (interleukin 17C)
- IL18 (interleukin 18)
- IL1B (interleukin 1 beta)
- IL23R (interleukin 23 receptor)
- IL27 (interleukin 27)
- IL6 (interleukin 6)
- KARS1 (lysyl-tRNA synthetase 1)
- KDR (kinase insert domain receptor)
- KIT (KIT proto-oncogene, receptor tyrosine kinase)
- KY (kyphoscoliosis peptidase)
- LOXL1 (lysyl oxidase like 1)
- MARCO (macrophage receptor with collagenous structure)
- MEFV (MEFV innate immunity regulator, pyrin)
- MICA (MHC class I polypeptide-related sequence A)
- MLANA (melan-A)
- MMP9 (matrix metallopeptidase 9)
- MSC (musculin)
- MTOR (mechanistic target of rapamycin kinase)
- NLRP3 (NLR family pyrin domain containing 3)
- NOD2 (nucleotide binding oligomerization domain containing 2)
- NRAS (NRAS proto-oncogene, GTPase)
- OCM (oncomodulin)
- PAX6 (paired box 6)
- PDCD1 (programmed cell death 1)
- POLE (DNA polymerase epsilon, catalytic subunit)
- PTGS2 (prostaglandin-endoperoxide synthase 2)
- RAC1 (Rac family small GTPase 1)
- REN (renin)
- RHO (rhodopsin)
- RPE (ribulose-5-phosphate-3-epimerase)
- SCT (secretin)
- SF3B1 (splicing factor 3b subunit 1)
- SRF (serum response factor)
- SRI (sorcin)
- STAT3 (signal transducer and activator of transcription 3)
- STAT4 (signal transducer and activator of transcription 4)
- TG (thyroglobulin)
- TGFB1 (transforming growth factor beta 1)
- TLE5 (TLE family member 5, transcriptional modulator)
- TLR2 (toll like receptor 2)
- TLR3 (toll like receptor 3)
- TLR4 (toll like receptor 4)
- TNF (tumor necrosis factor)
- TRPM2 (transient receptor potential cation channel subfamily M member 2)
- TTPA (alpha tocopherol transfer protein)
- VEGFA (vascular endothelial growth factor A)

Gene list: Uveal diseases
